# vesicle-mediated transport

Organism: Canis lupus familiaris
Source: Gene Ontology annotations
Aspect: biological process
Further genes annotated only to more specific terms: 598
Evidence codes: IBA biological aspect of ancestor; IEA electronic annotation; ISS sequence or structural similarity

A cellular transport process in which transported substances are moved in membrane-bounded vesicles; transported substances are enclosed in the vesicle lumen or located in the vesicle membrane. The process begins with a step that directs a substance to the forming vesicle, and includes vesicle budding and coating. Vesicles are then targeted to, and fuse with, an acceptor membrane.

Genes annotated directly (1):
- RAB10 (RAB10, member RAS oncogene family): involved in, ISS

Genes annotated directly: involved in, IEA (156):
RABGEF1, CLTC, PHLPP2, COPA, LOC119866770, TBC1D12, SCFD1, RAB32, STX5, AP2A2, APOBR, TBC1D20, HPS1, SPIRE2, AP4B1, COPB2, A0A8I3NN07, VAMP2, VAMP8, RIN1, SPIRE1, SFT2D1, COPG2, RAB11FIP3, RAB29,
CLTA, RABEP1, PRG4, CD163, SSC5D, INTU, SPTBN2, ZFYVE27, LDLRAD3, A0A8I3PHA6, STX6, VAMP5, TSNARE1, FUZ, VPS9D1, OLR1, AP1G2, LRP6, LRP10, AP1M1, VTN, STXBP3, VPS39, SCART1, AP2B1,
AP3M2, YKT6, STX10, CNIH2, CHMP1A, RINL, YIPF2, COPB1, MON1A, SCARF1, AP2A1, STX4, STX1B, CD6, VPS18, AP4M1, AP2M1, SCARF2, MEGF10, TRAPPC1, GOLT1A, STX1A, RIN2, STXBP1, AP1S2,
VAMP4, AP1M2, AP3M1, TRAPPC4, STX16, LRP3, RAB11FIP2, ACKR4, GGA2, GGA1, CUBN, RAB38, ARF4, SFT2D3, SNX17, HPS4, NBR1, AP4E1, STX19, VAMP3, CNIH3, RIN3, TGFBRAP1, CLTB, STX12,
LYN, GAPVD1, UVRAG, MON1B, PRICKLE1, CNIH1, MAPK8IP3, CNIH4, STX7, GOSR2, RAB11A, SSC4D, HCK, CLTCL1, COPG1, LDLRAD1, STX2, KIF3B, POPDC1, STXBP2, VPS11, VAMP1, LRRK2, STAB1, ENPP1,
STBD1, ENPP2, AP3B1, USO1, AP1B1, KIAA0232, VPS53, SPAG9, CD320, ILDR1, MEGF6, GGA3, VAMP7, GOLT1B, VPS54, MYO5B, VPS41, STX3, BET1, VTI1A, VPS4A, VTI1B, ENDOU, CHM, STX11,
CHMP7, AP3D1, STX17, ILRUN, AP3B2, LOC611565

Genes annotated directly: involved in, IEA; IBA (11):
AP1S1, AP2S1, AP3S1, AP3S2, CCZ1, GDI1, LOC119868747, SCFD2, VPS33A, VPS33B, VPS45

Genes annotated directly: involved in, IBA (51):
A0A8I3MID6, A0A8I3MXE7, A0A8I3N6G5, A0A8I3PIF4, A0A8I3Q5I0, AP4S1, ARFGEF1, ARFGEF3, ARL1, ARL14, ARL4A, ARL4D, ARL5A, CRACR2A, CYTH2, CYTH3, CYTH4, FBXO8, IFT27, IQSEC2, IQSEC3, LOC100683203, LOC489080, PLEKHA3, PLEKHJ1,
PSD, PSD2, PSD3, RAB14, RAB17, RAB1A, RAB30, RAB39B, RAB42, RAB43, RAB4B, RAB6A, RAB6B, RASEF, SYT10, SYT11, SYT13, SYT2, SYT3, SYT4, SYT6, SYT8, TMED8, TRIM23, TSG101,
UEVLD

Genes annotated directly: involved in, IBA; IEA (15):
- ARF5 (ADP ribosylation factor 5)
- CHML (CHM like Rab escort protein)
- NECAP1 (NECAP endocytosis associated 1)
- A0A8I3P7K0
- ARL17A (ADP ribosylation factor like GTPase 17A)
- TVP23B (trans-golgi network vesicle protein 23 homolog B)
- A0A8I3PPL6
- ARF1 (ARF GTPase 1)
- GDI2 (GDP dissociation inhibitor 2)
- JAGN1 (jagunal homolog 1)
- CACFD1 (calcium channel flower domain containing 1)
- RAB44 (RAB44, member RAS oncogene family)
- NECAP2 (NECAP endocytosis associated 2)
- TVP23A (trans-golgi network vesicle protein 23 homolog A)
- A0A8I3MXM5

Identifier: GO:0016192
Synonyms: vesicle transport; vesicular transport
Parent terms: is a transport; is a cellular process
Child terms with annotated genes: exocytosis (145); receptor-mediated endocytosis (115); vesicle budding from membrane (48); vesicle fusion (74); endosome to lysosome transport (45); endosomal transport (217); vesicle cargo loading (16); SNARE complex disassembly (3); retrograde transport, plasma membrane to Golgi (1); transcytosis (11); late endosome to vacuole transport (22); Golgi vesicle transport (228); plasma membrane to endosome transport (8); multivesicular body sorting pathway (30); vesicle uncoating (7); caveolin-mediated endocytosis (2); vesicle-mediated cholesterol transport (6); lysosome to ER cholesterol transport (4); vesicle-mediated transport to the plasma membrane (109); neurotransmitter receptor transport postsynaptic membrane to endosome (5); vesicle-mediated transport in synapse (110); mitochondrion-derived vesicle mediated transport (3)
